Organism: Xenopus tropicalis
Source: Gene Ontology annotations
Aspect: molecular function
Evidence codes: IBA biological aspect of ancestor; IEA electronic annotation; ISS sequence or structural similarity

Genes annotated directly (4):
- has-rs: enables, IBA
- has1: enables, IEA; ISS; IBA
- has2: enables, IEA; ISS; IBA
- zbtb40 (zinc finger and BTB domain containing 40): enables, IBA

GO term: hyaluronan synthase activity
Catalysis of the reaction: UDP-D-glucuronate + UDP-N-acetyl-D-glucosamine = [beta-N-acetyl-D-glucosaminyl-(1->4)-beta-D-glucuronosyl-(1->3)](n) + 2n UDP.
Identifier: GO:0050501
Parent terms: is a UDP-glycosyltransferase activity; is a hexosyltransferase activity
